Organism: Homo sapiens
Source: Human Phenotype Ontology gene annotations

Genes with this phenotype in their diseases (1):
- DKK1 (dickkopf Wnt signaling pathway inhibitor 1): Arnold-Chiari malformation type I (ORPHA:268882, frequent)

Further genes annotated to more specific terms (2):
FLNA, ZSWIM6

Phenotype: Abnormal clivus morphology
An abnormality of the clivus, which is the inclined bony region of the posterior cranial fossa located between the sella turcica and the foramen magnum.
Identifier: HP:0010558
Synonyms: Abnormality of the clivus
Parent terms: is a Abnormal posterior cranial fossa morphology
Child terms with annotated genes: Vertical clivus (2)
